# Cartilage Disease [unspecific]

Organism: Homo sapiens
Source: miEAA, HMDD precursor

microRNAs (2):
hsa-mir-1307, hsa-mir-140
